Transcription factor: Elf2 (E74-like factor 2)
Species: Mus musculus
Database: TFLink, small- and large-scale evidence

Targets (1):
Cd3d
